GO term: 14-3-3 protein binding
Species: Rattus norvegicus
Database: Gene Ontology annotations
Description: Binding to a 14-3-3 protein. A 14-3-3 protein is any of a large family of approximately 30kDa acidic proteins which exist primarily as homo- and heterodimers within all eukaryotic cells, and have been implicated in the modulation of distinct biological processes by binding to specific phosphorylated sites on diverse target proteins, thereby forcing conformational changes or influencing interactions between their targets and other molecules. Each 14-3-3 protein sequence can be roughly divided into three sections: a divergent amino terminus, the conserved core region and a divergent carboxy-terminus. The conserved middle core region of the 14-3-3s encodes an amphipathic groove that forms the main functional domain, a cradle for interacting with client proteins.
Identifier: GO:0071889
Parent terms: is a protein binding
Aspect: molecular function
Evidence codes: IBA biological aspect of ancestor; IDA direct assay; IEA electronic annotation; IPI physical interaction; ISO sequence orthology; ISS sequence or structural similarity

Genes annotated directly (9):
- Irs2 (insulin receptor substrate 2): enables, IDA PMID:22912850
- Sik1 (salt-inducible kinase 1): enables, ISS; IEA; ISO
- Prkcz (protein kinase C, zeta): enables, IPI with Ywhaq PMID:17308302
- Aanat (aralkylamine N-acetyltransferase): enables, IDA PMID:11427721
- Kcnh1 (potassium voltage-gated channel subfamily H member 1): enables, IPI with Ywhaq PMID:22911758
- Ddit4 (DNA-damage-inducible transcript 4): enables, IBA; ISO
- Ywhaq (tyrosine 3-monooxygenase/tryptophan 5-monooxygenase activation protein, theta): enables, IPI with Prkcz PMID:17308302
- Bad (BCL2-associated agonist of cell death): enables, IDA PMID:22757651
- Arrb2 (arrestin, beta 2): enables, IDA PMID:19008961

Genes annotated directly: enables, ISO (15):
- Akt1 (AKT serine/threonine kinase 1)
- Cftr (CF transmembrane conductance regulator)
- Dab2ip (DAB2 interacting protein)
- Esr1 (estrogen receptor 1)
- Hspb6 (heat shock protein family B (small) member 6)
- Kif13b (kinesin family member 13B)
- Klhl22 (kelch-like family member 22)
- Nfatc2 (nuclear factor of activated T-cells 2)
- Prkce (protein kinase C, epsilon)
- Rbm7 (RNA binding motif protein 7)
- RT1-CE5 (RT1 class I, locus CE5)
- Srpk2 (SRSF protein kinase 2)
- Tmcc3 (transmembrane and coiled-coil domain family 3)
- Tp53 (tumor protein p53)
- Tsc2 (TSC complex subunit 2)

Genes annotated directly: enables, IEA; ISO (6):
Tbc1d22a, Ksr1, Nek1, Rptor, Tbc1d22b, Foxk1

Genes annotated directly: enables, ISS; ISO (8):
Ripor1, Zfp36, Zfp36l1, Hdac7, Ripor2, Synpo2, Pi4kb, Ppp1r12a
